Disease: developmental and epileptic encephalopathy, 16
Species: Homo sapiens
Database: GenCC gene-disease validity submissions
Identifier: MONDO:0014133

Genes (1):
- TBC1D24 (TBC1 domain family member 24): strong (autosomal recessive, PanelApp Australia) PMID:25719194
